Organism: Homo sapiens
Source: Harmonizome dataset COMPARTMENTS Text-mining Protein Localization Evidence Scores
Set type: cellular component
Association: protein-cellular component associations from automated text-mining of biomedical literature
Measurement: association by text-mining

Genes (232):
EPB41, ANK1, SPTB, SPTA1, SPTAN1, DMD, SLC4A1, DNM2, CAST, GYPE, ANK3, SPTBN1, ANK2, CALM2, CALM3, CALM1, DMTN, UTRN, SPTBN2, EPB41L1, ADD2, EPB41L2, SYNE1, SPTBN4, CASP3,
ADD1, GYPC, VCL, TPM1, PLS1, PLEK, CAPN2, ACTN2, MACF1, NFASC, CSN1S1, TMOD1, EPB42, SRC, SYN1, KALRN, SPTBN5, SLC4A3, ADD3, MCF2, GAPDH, DNAH8, ACTN4, DAG1, TTN,
MAP2, NRCAM, GSN, MARCKS, DST, SESTD1, UBC, RHAG, GRIA1, CDK5, YWHAB, RPS27A, ACTN1, UBB, EPB41L3, ACTG1, GAS2, PLEKHG3, PFN4, DCTN1, CAMSAP1, TRPC4, PFN2, PDLIM3, ZNF251,
EZR, PFN1, ZNF333, FLNA, DSP, RHBG, ACHE, L1CAM, POU3F4, FLOT2, ALB, GSTA3, GSTA2, GSTA4, GSTA1, PKLR, PRDX2, FYN, G6PD, PTBP3, PRKAG1, ACTB, PAM, EMD, STOM,
SYNE3, LDB3, SULT2B1, INA, ANXA2, SGCA, BCAM, MAPT, ATP11A, PRX, PKM, SORBS3, FANCA, TMOD3, CPAMD8, GRIN2B, SH3PXD2A, ICAM4, AHNAK, TUBA1A, PYHIN1, FN1, DPYSL2, PLA2G1B, CAPNS1,
GLDN, SH3BP5, CNTNAP1, SLC1A6, HBE1, LDHD, PPL, ELP1, FRMD3, PCDH19, RAC3, SSH3, RAC1, LIN52, IQGAP1, ANKRD26, ANXA1, SCN1A, NCKAP1L, PSMD8, THAP3, SUPT16H, GRIN2A, RDX, ARX,
MAP4, ARVCF, EPB41L4A, SGCG, MGAM, MAGI2, KCNA2, PIP5K1C, XK, ACKR1, MSN, DAND5, AQP1, CALD1, MCF2L, KCNA1, GBP1, BAX, SLC8A3, MAP1B, PKP4, EIF2S1, RPS6KB2, ACT, GFAP,
PLEK2, TRPC5, LST1, POTEF, LAMA2, FANCC, MYH1, FLNC, MYLK, TMEM53, SLC25A22, OAF, SCN8A, CLMN, AKT1, FLOT1, PAICS, LMNA, COX7B, ZFYVE1, CAPN10, CD47, EVL, CASP9, TMOD2,
HS3ST1, EVPL, AIFM1, PLEKHG4, PLEC, SLC4A10, MST1, NUMA1, HBB, TSPAN2, CADM4, CAMK2G, NEFL, TMOD4, KEL, APCS, DCTN4, FTL, PDLIM1, FTH1, EPO, ARL6IP4, ERCC4, NEFM, ARHGAP44,
LCP1, RIPK4, ARHGAP9, CRB1, CDH1, LYN, PNPO

Set: spectrin
Membrane associated dimeric protein (240 and 220 kDa) of erythrocytes. Forms a complex with ankyrin, actin and probably other components of the membrane cytoskeleton, so that there is a mesh of proteins underlying the plasma membrane, potentially restricting the lateral mobility of integral proteins. (Gene Ontology, GO_0008091)
